# PMC3068086__F4

Organism: Homo sapiens
Source: Harmonizome dataset PFOCR Pathway Figure Associations 2023
Set type: pathway

Coordinately up-regulated TCA cycle genes in CD8+ T cells from the VIR group (VIR versus LTNP) illustrated in TCA cycle pathway from Kyoto Encyclopedia of Genes and Genomes (KEGG; http://www.genome.jp/kegg/) (Pathway Figure Optical Character Recognition, )

Genes (10):
- ACLY (ATP citrate lyase)
- IDH2 (isocitrate dehydrogenase (NADP(+)) 2)
- IDH3G (isocitrate dehydrogenase (NAD(+)) 3 non-catalytic subunit gamma)
- MAPDA (N6-Methyl-AMP deaminase)
- MDH1 (malate dehydrogenase 1)
- MDH2 (malate dehydrogenase 2)
- OGDH (oxoglutarate dehydrogenase)
- PCK2 (phosphoenolpyruvate carboxykinase 2, mitochondrial)
- SDHC (succinate dehydrogenase complex subunit C)
- SUCLG2 (succinate-CoA ligase GDP-forming subunit beta)

Study: PMC3068086
Link: https://pfocr.wikipathways.org/figures/PMC3068086__F4.html
